GO term: sperm head
Species: Bos taurus
Database: Gene Ontology annotations
Description: The part of the late spermatid or spermatozoon that contains the nucleus and acrosome.
Identifier: GO:0061827
Parent terms: is a cellular anatomical structure
Child terms with annotated genes: sperm head plasma membrane (10)
Aspect: cellular component
Evidence codes: IEA electronic annotation; ISS sequence or structural similarity

Genes annotated directly (4):
- ACTL9 (actin like 9): located in, ISS; IEA
- CYLC1 (cylicin 1): located in, IEA; ISS
- GARIN3 (golgi associated RAB2B interactor family member 3): is active in, IEA
- PMFBP1 (polyamine modulated factor 1 binding protein 1): is active in, IEA

Genes annotated directly: located in, IEA (4):
- TACR2 (tachykinin receptor 2)
- SCAPER (S-phase cyclin A associated protein in the ER)
- WBP2NL (WBP2 N-terminal like)
- PLCZ1 (phospholipase C zeta 1)

Further genes annotated to more specific terms (10):
A0A3Q1LHS9, A0A3Q1LPJ9, G5E622, G5E6C5, LOC101910148, LOC112442047, LOC112442048, LOC112445787, LOC112447767, RHO
